ZNF778 (zinc finger protein 778)
Homo sapiens, ChEA3 tissue library, all tissues

Content: genes co-expressed with the factor in samples of this tissue

Co-expressed genes (300):
CKAP2P1 RP11-91J3.1 MTNR1A KLHL10 RP4-764D2.1 RP11-631M21.7 MTND5P19 BTNL10P RP11-365D9.1 MTND4P14 OR5P2 ANKRD34C ZNF667 POTEM DEFB122 FAM221A SGSM1 RPL5P35 CTD-2649C14.1 HSP90AA4P PPP5D1P PABPC1P7 TRIM72 RP11-474L11.5 ZNF793
TSLIG3C MTCYBP14 RP11-326E7.1 RBM45 PTPN2P1 PCDHB1 CA5A MCF2L2 SUZ12P1 SLC35E3 FAM238A MOV10L1 ENTHD1 RASAL2 GEMIN6 ZBTB8A TMPRSS11BNL ARID4B IZUMO2 HERC2P5 PGBD4 HERC2P8 ZNF556 HNRNPA1P54 USP9YP3
NPFFR1 RP11-684B2.3 ZNF578 ZNF248 RNF139 ZNF445 SAG CRIPT ZNF26 ZNF8 DNAJC18 RILPL1 RP11-385J1.3 RP11-652G5.1 KLHL33 EFCAB11 SFXN2 SPIRE2 ADAMTSL3 ZBTB8B CSPG4P12 AGO3 IRGQ OLA1P3 ZC3H10
RP1-34L19.1 ZYG11A SCLY GTF2IRD2 AP4S1 ZNF713 KDM5B C4orf33 METTL21A NANOS1 C4orf36 HCAR1 RP11-505K9.4 RP11-111M22.2 ZNF383 CNR2 ZNF788P ACR MORN3 CTD-2369P2.10 ZNF891 CCDC27 RHD HINFP PDE6A
SLC25A16 TCF23 RPS6KA5 IQANK1 ZBTB25 ZNF382 RP11-566K19.12 OPRD1 DBT GGT2P LRCH3 SRGAP1 SCAND2P MTHFD2P1 DMAC2L LRRC37A FAM124A PEX26 CTB-159G17.4 RPGRIP1 CDKL5 COX6B2 CHST12 TBXA2R ZNF99
C15orf40 RP1-27O5.3 MEIOC ADGRD2 F2RL3 SHOX RP11-77H9.1 SPATA17 SOX12 ZNF483 CACNA1A FAM110B PDXDC2P BCAS4 ALG14 TTC7B RP5-961K14.2 SRGAP3 CH507-396I9.7 RP5-1000K24.2 FER1L5 CELF5 MARVELD2 LRIG2 KB-1980E6.2
LRRC36 RTP1 RSKR RP11-2I17.1 PARD6B LINC02210 RP11-307A17.2 RAD21L1 ZNF814 GPALPP1 DAND5 LCORL MGC2752 PDE4C P2RX5-TAX1BP3 ZNF66 GNG4 RP11-393I2.2 ZNF347 PSPN ZNF135 KCNMB1 AACS CYB5R5 MBD5
ZNF568 SLC9A4 PGM5P2 C12orf76 ZKSCAN3 UNGP1 WTIP OLA1P2 KLB OPA3 RP11-680E19.1 MPV17L MDS2 RBM48 MSANTD1 NUGGC SLC36A2 FBXO48 PTGIR RP11-756P10.3 ZNF70 CDKL1 SHISA9 XKR4 TRIM73
ASB3 PRKN MEI4 SPINK9 RP11-648O15.1 CMB9-22P13.1 GALR1 RP11-153I24.5 SFI1 HAPSTR1 MTFMT FAM227A SLC16A10 ZNF969P PCDHGA8 CFAP74 RP11-153M7.3 SBF2 MTCO3P9 RPP14 ZNF876P COA1 TCEANC2 DRAXIN ZNF850
RP11-1023L17.1 MS4A2 ACKR2 NT5CP1 METTL2A FZD3 TMEM213 PLET1 SYCP3 FAM177A1 PTGES3L L2HGDH USHBP1 MYO3B PLEKHD1 XPNPEP3 RP11-286N22.8 PCDHA4 GOLGA8R MAP3K13 METTL2B OTUD6A RP11-192H23.4 ZNF397 CHST5
BTBD7P1 CCDC200 ATP6AP1L CTD-2521M24.4 RP11-473P24.2 C2CD3 TFAP4 RP11-124L9.1 AL354828.2 ZNF587 RP11-15G8.1 OPHN1 ZNF675 RP1-296G17.3 RP11-10O17.1 ING1 RP5-1052M9.1 KCNJ6 SPRED3 RP11-480I12.9 RPAIN CATSPERB AP006285.1 AP006285.2 ZNF462
ZNF829 ERCC4 RPS7P3 ORC4 WHAMMP3 TNRC6B HEMK1 ZNF506 C9orf85 HYKK SLC19A3 CLCN2 TUBGCP4 AC073065.3 PRDM7 SLC19A4P EPHA10 GUSBP3 CCNB3P1 CATSPER2 OR7D2 CATSPERG RAD51D GSTO2 GNB5
